Acute Lymphoblastic Leukemia, with Lymphomatous Features
Rattus norvegicus, Rat Genome Database disease ontology annotations

Identifier: DOID:9002614
Synonyms: LALL; Lymphomatous ALL
Parent terms: is a acute lymphoblastic leukemia
Evidence codes: ISO sequence orthology

Genes annotated directly (1):
- Cyp2b3 (cytochrome P450, family 2, subfamily b, polypeptide 3): susceptibility, ISO PMID:19144407
